Relations of Homo sapiens MRPL50 in MSigDB transcription factor motif sets, through Pathway Commons

MRPL50 has its expression controlled by STAT1; TCF3.